Organism: Danio rerio
Source: Gene Ontology annotations
Aspect: molecular function
Further genes annotated only to more specific terms: 1322
Evidence codes: IEA electronic annotation

Genes annotated directly: enables, IEA (551):
pimr154, tnksb, mapk7, gmppab, ddr1, pimr132, taok3a, prkx, cdk4, ddr2l, abl1, sik2a, pimr120, map3k14b, magi3a, prkd4, wu:fc43d05, tnikb, cdk12, cdk11b, tesk1a, pimr80, clk4a, dgkg, dyrk1ab,
pimr145, si:dkey-265c15.9, ftcd, syk, prkcab, magi1a, cdk18, pimr211, bub1, srpk3, pimr84, ptk7b, hipk2, pip5k1ca, map2k4b, igf1rb, tgfbr2a, clk4b, magi2a, camk2g1, dgke, sik2b, nlk2, si:dkey-58i8.5, ntrk3a,
zgc:86598, hipk3a, ulk1b, pdk1, si:ch211-171h4.3, erbb4a, mapk10, pimr109, dlg4a, ephb6, pik3c2b, wnk3, prkg1b, pimr157, hck, taok2a, dgkaa, mast1a, atm, trmu, tjp1b, btk, ntrk2b, camkk2, pimr81,
csnk2a1, pimr167, fer, parp4, ptk2ab, tnk1, caska, pimr127, dyrk3, dot1l, fasn2, mapk9, cdc7, prkd2, pip4k2cb, prkg1a, cdk21, bckdk, rps6kb1a, nuak1b, pimr210, pi4kab, mapk3, cdk13, naa80,
acvr1c, pimr117, map3k4, tnika, pimr48, pimr144, pimr133, gsto2, dgki, kyat1, frk, pimr55, wnk4a, dlg3, prkd1, insra, acvr1ba, pip4k2ab, map3k8, epha7, trpt1, parp14rs1, dapk1, pimr136, acvrl1,
pimr148, taok1a, mertka, zgc:158659, pim3, eif2ak3, mast3b, pimr156, mtmr7a, csnk2a2b, caskb, akt3b, nim1kb, cdk17, pign, gcat, tnk2a, blk, prkaa2, pimr115, parp6b, atr, nim1ka, triob, cdkal1,
pip5k1aa, spegb, pimr131, pals2a, si:dkey-172j4.3, acvr1l, mst1rb, pimr199, rps6ka3a, epha6, mpp1, prkg2l, fgfr1b, ksr1b, pimr71, pimr151, pimr169, si:ch73-40a2.1, nek1, prkg3, ttn.1, pdk2a, lmtkb, cerk, dgkza,
nek5, acvr2bb, epha3, mark2a, pimr129, csnk2a4, magi1b, pimr193, dclk2a, prkg1l, unm_sa1261, dapk2a, pask, mast4, ryk, pimr52, prkg2, mylk4b, suv39h1b, si:rp71-1l17.1, si:dkey-240h12.4, hipk1a, stk17a, mcat, clk2a,
tjp1a, sphk2, pimr65, pimr58, matk, prkcq, srm, stk38b, pikfyve, si:ch211-195b13.1, igf1ra, vrk2, si:ch211-27e6.1, aak1b, pimr47, tec, nek7, kat14, pimr95, pimr214, fes, pik3r4, adpgk2, tiparp, im:7147916,
cdk16, mpp4a, lats2, pimr175, pimr130, camk2b1, pimr67, map3k15, cdk6, pimr153, cuzd1.1, jak3, sik1, camk2a, pdk3a, peak1, tjp2b, sgk2b, tgfbr2b, wnk4b, slka, hspa12b, camk2g2, pimr93, ror2,
rps6kal, nek11, mast2, abl2, srpk2, cdc42bpaa, snrka, si:dkey-8e10.3, obscna, pks1, nek6, pimr213, ptk2ba, si:ch73-206d17.1, si:dkey-112g5.3, pik3cb, erbb4b, pimr134, kmt5ab, rock2a, mylk5, taok1b, parp14rs4, ror1, acvr2aa,
lmtk3, si:ch73-383l1.1, rps6ka1, tjp2a, pip5kl1, csnk1g2b, map3k12, acvr2ab, ern1, ftcdnl1, slkb, mpp2a, pimr123, si:ch73-122k23.1, gsk3bb, chek1, kitb, sat2a.1, si:ch211-167j9.5, dgkh, prkdc, eif2ak4, mylk2, raf1a, phkg1b,
srpk1b, pimr142, magi3b, mylk4a, zmp:0000000881, grk3, hunk, dyrk1b, myo3b, rskrb, irak1, map3k20a, pik3c2a, dyrk2, epha2b, prkacba, wnk1b, mpp2b, ddr2a, gmppaa, prkcdb, epha4b, gsk3ba, pimr119, pkn2a,
grk4, lmtk2, pimr158, mpp3b, pik3c3, pik3cg, parp14rs3, parp14rs2.1, pimr51, prkcaa, si:ch211-163c2.3, sat2b, camkk1a, gak, ephb2a, ksr2, si:dkey-192d15.2, gmppb, parp12a, si:ch73-252i11.1, cdk10, cdc42bpb, mylkb, naa30, dgkab,
pimr64, ikbkb, pimr138, pimr118, dlg5b.1, braf, grk6, ntrk2a, dclk2b, dclk3, pip5k1cb, prkceb, fasn, ntrk1, pkn1b, mast3a, cita, prkcg, stk38l, map3k9, si:rp71-17i16.5, brsk2a, ephb2b, pimr124, map3k20b,
camk1gb, bmpr1ba, map3k5, magixb, cdk19, ripk3, mylka, map3k14a, pimr63, guk1a, si:ch73-340m8.2, mknk1, grk5, parp2, rock2b, camk2b2, ek1, parp142.2, ulk2, nuak1a, pimr46, mpp3a, si:ch73-60h1.1, map3k10, dapk2b,
pimr179, zmp:0000000653, lrrk2, grk5l, pimr172, pals1b, eif2ak1, hipk1b, nuak2, yrk, rps6ka3b, csf1rb, rabggta, nat16l, prkaa1, prpf4ba, mark3b, mst1ra, magixa, wee1, nat16, axl, si:dkey-76k16.6, pimr54, hipk3b,
lmtka, ephb1, parp11, mark4b, si:ch211-220i18.4, map3k1, si:dkey-58b18.7, srms, ros1, ephb3b, mark3a, mark4a, pimr146, dapk3, tlk1a, pkn1a, gsk3aa, mark2b, magi2b, pimr147, brsk2b, plk3, rps6ka2, mtor, pkn3,
ddr2b, stk36, tgfbr2l, prkchb, rps6ka5, camk1b, pip5k1ab, txk, taok2b, pnck, dgkb, pik3c2g, alas2, pdgfrb, prkd3, ahcy, pals2b, zmp:0000000896, wnk1a, map3k7, ern2, dlg5a, itk, si:ch211-122l14.5, parp9,
stk40, dclk1a, prkacaa, nat8l2, rps6ka4, wnk2, rock1, pimr140, pimr68, chek2, prkcea, sbk1, mink1, kalrna, pimr66, camk1a, pip5k1ba, mast1b, zgc:158263, acvr1bb, sptlc2a, csnk1g2a, epha4l, pimr94, nek9,
stk33, si:dkey-150i13.2, pimr135, pik3ca, ripk4, lrguk, bmp2k, brsk1a, tnk2b, cdk14, tp53rk, mpp4b, dgkzb, tyk2, cdc42bpab, parp10, map3k13, si:ch73-106k19.2, pimr82, tnksa, pimr141, map3k21, pi4kaa, pimr100, pimr50,
nat8, brsk1b, tjp3, dyrk4, zgc:174696, sphk1, im:6904045, ntrk3b, plk2a, pip5k1bb, dlg4b, pimr150, si:zfos-2326c3.2, bmpr1ab, sepsecs, raf1b, tesk1b, aak1a, map2k4a, pak1, sik3, epha8, mark1, nek10, map3k19,
si:ch211-1i11.3

GO term: transferase activity
Catalysis of the transfer of a group, e.g. a methyl group, glycosyl group, acyl group, phosphorus-containing, or other groups, from one compound (generally regarded as the donor) to another compound (generally regarded as the acceptor). Transferase is the systematic name for any enzyme of EC class 2.
Identifier: GO:0016740
Parent terms: is a catalytic activity
Child terms with annotated genes: transferase activity, transferring one-carbon groups (160); transketolase or transaldolase activity (2); acyltransferase activity (498); glycosyltransferase activity (241); transferase activity, transferring alkyl or aryl (other than methyl) groups (31); transferase activity, transferring nitrogenous groups (16); transferase activity, transferring phosphorus-containing groups (854); transferase activity, transferring sulphur-containing groups (66); selenotransferase activity (1); molybdopterin molybdotransferase activity (2); microtubule plus end polymerase activity (1); cholesterol-protein transferase activity (3); tRNA 5-taurinomethyluridine synthase activity (1)
